ZNF189 (zinc finger protein 189)
Homo sapiens, DoRothEA, low-confidence levels D and E

Confidence scale: A (highest, curated) to E (lowest, predicted from motifs or co-expression)

Confidence E, positive mode of regulation (86):
- ADIPOR2 (adiponectin receptor 2)
- ADO (2-aminoethanethiol dioxygenase)
- ALDOB (aldolase, fructose-bisphosphate B)
- ALKBH1 (alkB homolog 1, histone H2A dioxygenase)
- APPBP2 (amyloid beta precursor protein binding protein 2)
- ARL14EP (ARF like GTPase 14 effector protein)
- ARMC12 (armadillo repeat containing 12)
- AUH (AU RNA binding methylglutaconyl-CoA hydratase)
- AZIN1 (antizyme inhibitor 1)
- BIRC2 (baculoviral IAP repeat containing 2)
- BMP8A (bone morphogenetic protein 8a)
- BTBD3 (BTB domain containing 3)
- C14orf119 (chromosome 14 open reading frame 119)
- CBLL1 (Cbl proto-oncogene like 1)
- CCDC68 (coiled-coil domain containing 68)
- CDKN2A (cyclin dependent kinase inhibitor 2A)
- CGRRF1 (cell growth regulator with ring finger domain 1)
- CREBL2 (cAMP responsive element binding protein like 2)
- EXOC8 (exocyst complex component 8)
- FAM13B (family with sequence similarity 13 member B)
- FBH1 (F-box DNA helicase 1)
- FBXO28 (F-box protein 28)
- FKBP5 (FKBP prolyl isomerase 5)
- GGPS1 (geranylgeranyl diphosphate synthase 1)
- GOLPH3 (golgi phosphoprotein 3)
- HELQ (helicase, POLQ like)
- HPS5 (HPS5 biogenesis of lysosomal organelles complex 2 subunit 2)
- IL6ST (interleukin 6 cytokine family signal transducer)
- JRKL (JRK like)
- KANK1 (KN motif and ankyrin repeat domains 1)
- KLHL8 (kelch like family member 8)
- KLHL9 (kelch like family member 9)
- LIG4 (DNA ligase 4)
- LPIN1 (lipin 1)
- MED17 (mediator complex subunit 17)
- MRPL50 (mitochondrial ribosomal protein L50)
- NDUFAF7 (NADH:ubiquinone oxidoreductase complex assembly factor 7)
- OAT (ornithine aminotransferase)
- OSBPL11 (oxysterol binding protein like 11)
- PKM (pyruvate kinase M1/2)
- PPP4R2 (protein phosphatase 4 regulatory subunit 2)
- PRDX6 (peroxiredoxin 6)
- PTPDC1 (protein tyrosine phosphatase domain containing 1)
- PWWP3B (PWWP domain containing 3B)
- RBM18 (RNA binding motif protein 18)
- RBM48 (RNA binding motif protein 48)
- RHOBTB3 (Rho related BTB domain containing 3)
- RNF125 (ring finger protein 125)
- RNF14 (ring finger protein 14)
- SACM1L (SAC1 like phosphatidylinositide phosphatase)
- SENP2 (SUMO specific peptidase 2)
- SETMAR (SET and mariner transposase domain methyltransferase)
- SHROOM1 (shroom family member 1)
- SLC25A18 (solute carrier family 25 member 18)
- SLC30A5 (solute carrier family 30 member 5)
- SLC35B3 (solute carrier family 35 member B3)
- SORT1 (sortilin 1)
- TAB3 (TGF-beta activated kinase 1 (MAP3K7) binding protein 3)
- TEX2 (testis expressed 2)
- TMEM245 (transmembrane protein 245)
- TOPORS (TOP1 binding arginine/serine rich protein, E3 ubiquitin ligase)
- TOR1AIP2 (torsin 1A interacting protein 2)
- TXLNG (taxilin gamma)
- TXNL4B (thioredoxin like 4B)
- UBXN2B (UBX domain protein 2B)
- UTP14C (UTP14C small subunit processome component)
- WDR44 (WD repeat domain 44)
- WDR5B (WD repeat domain 5B)
- ZDBF2 (zinc finger DBF-type containing 2)
- ZFAND1 (zinc finger AN1-type containing 1)
- ZKSCAN5 (zinc finger with KRAB and SCAN domains 5)
- ZNF14 (zinc finger protein 14)
- ZNF181 (zinc finger protein 181)
- ZNF197 (zinc finger protein 197)
- ZNF222 (zinc finger protein 222)
- ZNF24 (zinc finger protein 24)
- ZNF263 (zinc finger protein 263)
- ZNF281 (zinc finger protein 281)
- ZNF37A (zinc finger protein 37A)
- ZNF41 (zinc finger protein 41)
- ZNF420 (zinc finger protein 420)
- ZNF510 (zinc finger protein 510)
- ZNF518B (zinc finger protein 518B)
- ZNF570 (zinc finger protein 570)
- ZNF613 (zinc finger protein 613)
- ZNF708 (zinc finger protein 708)
